ZNF841 (zinc finger protein 841)
Homo sapiens, ChEA3 tissue library, liver

Content: genes co-expressed with the factor in samples of this tissue

Co-expressed genes (300):
ZNF432, CCDC93, GOLGA3, DNAJC10, ZNF419, FNBP4, HOOK3, TSC1, ZBTB40, ZNF160, ZNF329, SETD5, DPY19L3, PLXNA3, ZNF614, RBM5, RALGAPB, SEC31A, SCMH1, FOXJ3, WSB1, ZNF223, WDR27, SOS1, ZFP28,
SIPA1L1, ZNF761, PRPF39, ZNF875, ZNF532, ENTPD4, MYSM1, SF3B1, OCRL, SLC25A36, KDM5C, RP11-488L18.4, ASXL1, TPM3P9, ZNF621, TUT4, POLI, DYNC1LI2, CAPRIN2, TEP1, ZFP30, ZNF224, NKTR, ZNF445, PGF,
ZNF558, WASH5P, FBXO11, TTC3, EDA2R, NFRKB, NR2C2, PRDM10, CDK13, NPHP3, SPAG9, ESRP1, TSPYL2, RGPD6, MIER3, AFDN, SLC9A7, BTAF1, PLEKHH1, GBF1, SLC15A2, PRRC1, NPEPPS, OTX2, GGA3,
ZNF607, OFD1, SRRM2, YTHDC1, ZNF549, PGM3, GJA1, MICAL2, SIN3B, ZNF202, ZNF431, ZNF304, PTPRM, ZNF84, DMTF1, ZNF135, NAP1L4P1, LIG3, STK39, SLC9A5, WDR11, PTK2, CASK, LEMD3, FAM219A,
CDKL5, WDFY3, COL4A5, FAM174B, AFP, MTA3, RSPRY1, ZC3H7A, ZNF667, MAPK8IP3, VEGFA, SYTL5, ZNF417, TRIO, HSP90B1, ACIN1, CEP95, ATP2A2, PIGG, FAM220CP, HSPA5, ZNF93, ZNF211, HYOU1, ANKRD17,
IGF2BP2, UBN2, RCBTB1, TASOR2, APAF1, KDM5B, PPP2R3A, SUGP2, MEX3C, ZNF737, HNRNPDL, UBA6, NCBP3, CHD2, UBE2Q2, ZNF649, SLC1A3, IGSF3, SPTLC2, SLC7A6, MAGED4B, ZNF197, ZNF418, ANKRD13A, BAZ2A,
HNRNPA1P27, ZNF548, TBC1D3K, SCAF8, IWS1, CRAMP1, NPIPB9, ARL10, ZNF83, CBFA2T2, TOP6BL, ZNF615, VN1R51P, ZNF189, NFE2L3, SUCO, KDM6A, PDIA4, AC078899.3, ARFGEF1, INTS3, BRD2, AK4, RBM39, PLEKHG2,
GOLGA2, GOLGA8A, LHFPL2, ZNF711, CACHD1, ZNF587, CANX, GFPT1, FLRT3, ZSCAN12P1, PDIA6, DDX17, PLEKHA8, GTF3C1, USP53, THOC5, MAP3K4, LGI4, RNF215, AC074141.3, SIPA1L3, ZKSCAN8, ATP8B2, TNFRSF10B, ZNF655,
BRSK1, GAS2L1P2, ZMYM3, CTD-2331H12.5, DOCK4, ADAM17, HEATR5B, ADCY6, GPC3, MBD1, CTPS2, CCNJ, BTN2A1, NFYA, POFUT2, LRIG2, CNOT3, SPINT1, USP34, ZNF318, AP1G1, LAMA1, PHF8, CXCL17, DDX42,
COL4A6, MOSPD1, PKP4, H2AP, ALOX15B, CRELD2, ZNF702P, RRBP1, MAP4K4, CEP290, TRPC1, UBR5, KDM3A, OCLN, MFGE8, YEATS2, MYO9A, SYT6, ERMP1, BRAF, KATNIP, ZFYVE26, SLC4A8, ATXN7L3, AC013268.3,
RPS6KC1, ZNF547, NSD3, DNMBP, TNPO2, MSANTD2, KCND1, SP3, SMARCA1, NT5C2, DIP2A, TBC1D3B, DOCK1, ZFC3H1, ATP9A, RPRM, ZNF561, PIKFYVE, ZNF165, TRRAP, SMG6, CLDN18, HERC4, RPS6KA3, BCORL1,
USP25, ZNF154, ATXN1L, ZNF525, MAGED1, KHNYN, MYEF2, CUL7, ZNF415, JADE3, ANAPC4, PDCL3P4, DLG1, SRSF11, THRAP3, ZRANB3, CEACAM19, DYRK1A, PAPOLA, ATXN2L, GOLM1, MORF4L2, ECPAS, TYRO3, F11R
